menaquinone catabolic process
Mus musculus, Gene Ontology annotations

The chemical reactions and pathways resulting in the breakdown of menaquinones, any of the quinone-derived compounds synthesized by intestinal bacteria. Structurally, menaquinones consist of a methylated naphthoquinone ring structure and side chains composed of a variable number of unsaturated isoprenoid residues. Menaquinones have vitamin K activity and are known as vitamin K2.

Identifier: GO:0042361
Synonyms: menaquinone breakdown; menaquinone catabolism; menaquinone degradation; menatetrenone catabolic process; menatetrenone catabolism; multiprenylmenaquinone catabolic process
Parent terms: is a menaquinone metabolic process; is a ketone catabolic process
Aspect: biological process
Evidence codes: ISO sequence orthology

Genes annotated directly (1):
- Cyp4f15 (cytochrome P450, family 4, subfamily f, polypeptide 15): involved in, ISO
